Organism: Homo sapiens
Source: ChEA3 tissue library, retina
Content: genes co-expressed with the factor in samples of this tissue

Co-expressed genes (300):
KCNS3, NPW, SPON2, LRATD1, H2AC25, DUSP2, FBXO10, MBD3L3, GARNL3, GEN1, SMC6, SFXN4, HBQ1, UQCC5, RPS29, TSPAN11, RAMP1, RPL38, RP11-81M19.1, SSU72L6, DGLUCY, FAM163B, CRELD2, TRIM65, CNIH4,
AC079325.5, HM190170.1, SDK2, ETNK2, PIEZO1P1, RP11-432L12.1, RP11-810K23.7, RP4-608O15.4, FTHL17, RP1-90J4.2, RP11-809F4.4, RP11-528A4.3, SOCS2P1, IGHVIII-38-1, OR4C49P, THEM6, SP9, TSPAN9, AC103563.6, OR6C73P, SLC25A13, BZW2, MBD3L2, GTF3C2, AC136616.3,
ARL2BPP1, PALMD, TBC1D30, KCNK5, RAPGEF5, RP11-126O22.10, RP11-429P7.1, RP11-401E14.3, RP11-613M10.8, PRAMEF35P, ZNF519P2, PPP1R27, IGHV3-22, MTCO1P49, PLD6, ADAMTSL2, RP11-126O22.5, RP11-432M8.2, RP11-126O22.9, RAC3, FTH1P14, RP11-118M12.2, RP11-126O22.4, RP11-126O22.1, FAM166AP2,
RP11-126O22.3, RP1-37N7.5, RAD51AP2, MSGN1, FAM47A, RP11-126O22.11, GJC2, RP11-126O22.6, CT47A11, RP11-126O22.8, ARHGAP9, MYBPHL, KIF19, RP11-126O22.2, RP11-126O22.7, TMEM201, AC006033.22, NMNAT1P2, GPR27, STARD7, RP1-20N18.10, LHX3, RP1-102G20.4, FSCN1P1, B4GALNT2P1,
ESPNL, SLIRP, TOMM5, NOS2, FAAHP1, TRIM49C, ATP5PD, ZDHHC22, MTND4LP19, SLC19A2, CLN6, PPP1R14A, NOA1, ARV1, CTD-2195M18.2, NEK4P3, JAG2, DIPK1B, LRRC75A, OR11N1P, LYRM4, SARDH, POLR1H, CCDC88C, GABRA5,
GPSM1, DMAC1, CR392000.1, IGHV3-33-2, RP11-110F24.1, RP3-477M7.6, RP11-390F10.3, SLC9B2, PGAM2, DDX1, SIGLEC27P, KLRG2, MYCN, GNPDA1, CLYBL, DAP3, MEIOB, LMO1, COX7C, TRIM51CP, HNRNPLP2, RP11-57A24.2, TRAF3, RP11-1109M24.12, FAM78B,
LRRC30, SDHAF3, XTBD1, LIN28B, MAX, B4GALT3, PCCB, SLC29A3, EEF1B2, POMC, CA4, MBLAC2, TTI2, RPRM, GALNT14, PRAMEF26, IGHVII-30-1, PALD1, SLC6A15, IGHVIII-13-1, NUDT14, CSHL1, RPS2P32, MATK, LYPD2,
KRABD1, CHCHD6, MSTO1, MRPS23, OR4K6P, POLR3D, SLC46A1, TRIM51G, CAMKV, CD7, NDUFB1, AC005229.5, HSPE1, RPL29, CAND2, AC092568.1, TRIM49B, CTD-2200P10.1, RP11-351E7.2, H2BC26, PCOLCE2, INTS9, ASMT, GFRA3, PRAME,
SH2D2A, TBCD, HSD17B7, PPP4R4, C1GALT1, LYRM1, GTF3A, MCC, ASPSCR1, RPS14, SMIM5, IGLC4, SLC27A6, PMF1, ACOT4, KLHDC8B, PTDSS2, AMN, AKR7A3, AC008069.2, CRACR2B, MRPS33, LDHB, TEX2, PPAT,
ZNF853, DOCK8, TCF24, CACNA1H, NBAS, SNRPE, ARL9, DOCK8-AS1, DDN, RPS28P7, CTD-2503O16.3, PYY, RPH3AL, RTRAF, PHB1P17, YPEL5P3, GEMIN5, SLED1, JAGN1, TAMALIN, RP11-641C17.1, GCLC, MRPS18B, DUXAP3, ECHDC3,
KCNJ8, NANOS1, PRMT6, HDDC2, SCAP, RPLP2, TIAM2, RP11-746M1.8, DUS1L, ITPK1, HAS1, CNIH1, MMS19, TCF15, DUX4L50, AC004556.1, STOX1, FAAH, SSC4D, EIF2A, FMC1, PLPPR5, EIF4EBP3, CAMLG, RAB4A,
IGLVIVOR22-1, ALG8, ERMN, RPS18, TMEM135, C17orf107, ARC, NCCRP1, ADCK1, OR4S1, RP11-107P7.1, RP11-641C17.2, SERPINE3, EVX2, PRAMEF9, GSTZ1, EIF3F, PMPCB, DESI2, KANK1, H2BC27P, LARGE2, AC079355.1, TMEM52, ATP8A1

Transcription factor: DMBX1 (diencephalon/mesencephalon homeobox 1)
